Short transient receptor potential channel 1 (TRPC1)
Therapeutic Target Database, literature-reported target

Gene: TRPC1
Synonyms: TrpC1; Transient receptor protein 1; TRP-1
Class: Transient receptor potential catioin channel
Function: Thought to form a receptor-activated non-selective calcium permeant cation channel. Probably is operated by a phosphatidylinositol second messenger system activated by receptor tyrosine kinases or G-protein coupled receptors. Seems to be also activated by intracellular calcium store depletion.

Drugs by highest clinical status
Investigative: 2-APB (blocker (channel blocker))
